Organism: Saccharomyces cerevisiae
Source: YeastEnrichr
Each entry lists genes whose proteins contain a domain or belong to a family.

PRP22, PRP43, DHR2, PRP2, ECM16, PRP16 (HA2)
HSP82, TOP2, HSC82, SLN1, PKP1 (HATPase c)
RSP5, HUL4, UFD4, HUL5, TOM1 (HECT)
MST1, THS1, GRS2, GRS1, HTS1 (HGTP anticodon)
TYE7, HMS1, CBF1, PHO4, RTG3, RTG1 (HLH)
PYC2, PYC1, LEU4, LYS20, LYS21, LEU9 (HMGL-like)
ABF2, ROX1, HMO1, NHP10, NHP6B, NHP6A, IXR1 (HMG box)
SFL1, HMS2, HSF1, SKN7, MGA1 (HSF DNA-bind)
HOS2, HOS1, HOS3, RPD3, HDA1 (Hist deacetyl)
HMRA1, YHP1, YOX1, HMRA2, HMLALPHA2, PHO2, MATALPHA2 (Homeodomain)
IDH1, LEU2, IDH2, IDP1, IDP2, LYS12, IDP3 (Iso dh)
MER1, HEK2, PBP2, MSL5, SCP160 (KH 1)
CIN8, KIP3, KAR3, SMY1, KIP2, KIP1 (Kinesin)
AI3, BI3, AI4, AI5_BETA, BI4 (LAGLIDADG 1)
MCM4, MCM5, MCM6, MCM7, MCM2, MCM3 (MCM)
MCM4, MCM5, MCM6, MCM7, MCM2 (MCM N)
MCM4, MCM5, MCM6, MCM7, MCM2, MCM3 (MCM OB)
PMT5, PMT4, PMT7, PMT6, PMT1, PMT3, PMT2 (MIR)
MSH3, MSH4, MSH6, MSH1, MSH2 (MutS II)
MSH3, MSH4, MSH5, MSH6, MSH1, MSH2 (MutS III)
MSH3, MSH4, MSH5, MSH6, MSH1, MSH2 (MutS V)
MYO4, MYO5, MYO1, MYO2, MYO3 (Myosin head)
MCR1, NCP1, AIM33, CBR1, YHB1, MET10, PGA3, TAH18 (NAD binding 1)
AIM14, FRE1, FRE3, FRE2, FRE5, FRE4, FRE7, FRE6 (NAD binding 6)
YSA1, IDI1, PCD1, NPY1, DDP1, DCP2 (NUDIX)
PRP22, PRP43, DHR2, PRP2, ECM16, PRP16 (OB NTP bind)
TDA8, FLO1, FLO10, FLO5, FLO9 (PA14)
RPN7, RPN5, THP1, RPN6, RPN3, YJR084W, RPN9, NIP1 (PCI)
MAS2, MAS1, COR1, AXL1, CYM1, STE23 (Peptidase M16 C)
ICP55, MAP2, MAP1, ARX1, FRA1, SPT16 (Peptidase M24)
PRS3, PRS2, PRS5, PRS4, PRS1 (Pribosyl synth)
APT2, HPT1, APT1, URA10, URA5, XPT1, ADE4 (Pribosyltran)
PRS3, PRS2, PRS5, PRS4, PRS1 (Pribosyltran N)
RPT5, RPT6, RPT3, RPT4, RPT2 (Prot ATP ID OB)
PRE9, PRE8, SCL1, PUP2, PRE5, PRE6, PRE10 (Proteasome A N)
SKI6, MTR3, RRP43, RRP42, RRP45, RRP46 (RNase PH)
RPL1A, RPL1B, UTP30, MRPL1, CIC1 (Ribosomal L1)
RPL30, RPS12, SNU13, RPL8B, RPL8A, NHP2 (Ribosomal L7Ae)
IMP3, RPS9B, RPS9A, RPS4A, NAM9, RPS4B (S4)
SMC1, SMC4, SMC5, SMC2, SMC3 (SMC N)

Collection: Pfam Domains 2019
